Hepatoblasts
Homo sapiens, PanglaoDB

Organ: Liver
Germ layer: Endoderm

Canonical markers (9):
AFP, ALB, DLK1, HHEX, HNF1B, HNF4A, KRT18, KRT8, MET

Other markers (8):
- CDH1 (cadherin 1)
- GGT1 (gamma-glutamyltransferase 1)
- KRT14 (keratin 14)
- MAP2K4 (mitogen-activated protein kinase kinase 4)
- FOXM1 (forkhead box M1)
- CEBPA (CCAAT enhancer binding protein alpha)
- SMAD5 (SMAD family member 5)
- PROX1 (prospero homeobox 1)
